Organism: Pseudomonas syringae pv. tomato DC3000
Source: iModulonDB, dataset modulome
Method: independent component analysis of an RNA expression compendium
Expression variance explained: 1.05%

Member genes:
- rpsU (PSPTO_0539): 30S ribosomal protein S21 [Translation, ribosomal structure and biogenesis]
- rplU (PSPTO_0797): 50S ribosomal protein L21 [Translation, ribosomal structure and biogenesis]
- PSPTO_2052: hypothetical protein
- PSPTO_3067: hypothetical protein
- purB (PSPTO_3360): adenylosuccinate lyase [Nucleotide transport and metabolism]
- PSPTO_3487: TraR/DksA C4-type zinc finger protein [Signal transduction mechanisms]
- fnr-1 (PSPTO_4024): ferredoxin--NADP reductase [Energy production and conversion]
- rimP (PSPTO_4492): ribosome maturation factor RimP [Translation, ribosomal structure and biogenesis]
- PSPTO_4611: YncE family protein [Function unknown]
- PSPTO_4613: TDT family transporter [Inorganic ion transport and metabolism]
- PSPTO_4653: NCS2 family permease [Function unknown]
- PSPTO_4803: DUF1820 family protein [Function unknown]
- fis (PSPTO_4865): DNA-binding transcriptional regulator Fis [Transcription]
- yegD (PSPTO_4898): Hsp70 family protein [Post-translational modification, protein turnover,and chaperones]
- rho (PSPTO_5242): transcription termination factor Rho [Transcription]
- rpiA (PSPTO_5289): ribose-5-phosphate isomerase RpiA [Carbohydrate transport and metabolism]
- aspA (PSPTO_5499): aspartate ammonia-lyase [Amino acid transport and metabolism]

iModulon: Translation-2 iModulon
Function: Ribosome maturation factor, rho, rpsU, rpiU
Category: Translation
